GO term: neurofibrillary tangle assembly
Species: Macaca mulatta
Database: Gene Ontology annotations
Description: The aggregation, arrangement and bonding together of a set of components to form a neurofibrillary tangle.
Identifier: GO:1902988
Synonyms: neurofibrillary tangle formation
Parent terms: is a inclusion body assembly
Aspect: biological process
Evidence codes: IEA electronic annotation

Genes annotated directly (1):
- HSP90AA1 (heat shock protein 90 alpha family class A member 1): involved in, IEA
